Organism: Homo sapiens
Source: Human Phenotype Ontology gene annotations

Genes with this phenotype in their diseases (1):
- APOA5 (apolipoprotein A5): hypertriglyceridemia 1 (OMIM:145750)

Phenotype: Atheroeruptive xanthoma
Identifier: HP:0001039
Parent terms: is a Xanthomatosis
